Organism: Homo sapiens
Source: Enrichr library GO Biological Process 2026
Set type: genes annotated to a Gene Ontology biological process
Resource: http://www.geneontology.org/

Genes (9):
- DENR (density regulated re-initiation and release factor)
- DHX29 (DExH-box helicase 29)
- EIF2D (eukaryotic translation initiation factor 2D)
- EIF2S2 (eukaryotic translation initiation factor 2 subunit beta)
- EIF2S3 (eukaryotic translation initiation factor 2 subunit gamma)
- EIF2S3B (eukaryotic translation initiation factor 2 subunit gamma B)
- MCTS1 (MCTS1 re-initiation and release factor)
- MCTS2 (MCTS family member 2)
- MTIF2 (mitochondrial translational initiation factor 2)

Gene list: Formation of Translation Preinitiation Complex (GO:0001731)
